# PMC7892432 F1

Organism: Homo sapiens
Source: Enrichr library PFOCR Pathways 2023
Set type: genes read from a pathway figure of a published paper
Resource: https://pfocr.wikipathways.org/

Genes (11):
NLRP4C, IRF1, NLRP3, MAK, MYD88, HMGB1, CGAS, NLRP4, GSDMD, TLR4, NLRP4E

Study: PMC7892432
